Abnormal Tail Movements MP:0001391
Mus musculus, Enrichr library MGI Mammalian Phenotype Level 4 2024

Set type: genes associated with a phenotype
Resource: http://www.informatics.jax.org/

Genes (22):
Bmal1, Cadm1, Cdh8, Cgas, Col1a1, Cpap, Ctnna2, Dab1, Elk4, Glra1, Herc3, Marchf9, Ndufs3, Prkn, Pura, Scn10a, Scx, Scyl1, Thbs2, Tnfaip1, Ttll1, Vangl2
